Organism: Homo sapiens
Source: DisGeNET, all sources
Class: Finding

Score 0.1 to 0.3 (18):
DMPK, ELN, FMR1, GABRD, GABRG2, SCN1A, SCN1B, SCN2A, SCN9A, YWHAG, SLC45A1, MLXIPL, GATAD2B, PANK2, NAA15, ADGRV1, STX1B, HCN1

Disease: Obsessive-compulsive trait
UMLS: C1834433
